Disease: Cytokine storm
Species: Homo sapiens
Database: DisGeNET, all sources
UMLS: C0919747
Class: Disease or Syndrome

Score below 0.1, mostly text-mined (97):
- IL6 (interleukin 6)
- TNF (tumor necrosis factor)
- IFNG (interferon gamma)
- IL10 (interleukin 10)
- MAPK14 (mitogen-activated protein kinase 14)
- HMGB1 (high mobility group box 1)
- IFNA1 (interferon alpha 1)
- IFNA13 (interferon alpha 13)
- CXCL10 (C-X-C motif chemokine ligand 10)
- TLR4 (toll like receptor 4)
- CSF2 (colony stimulating factor 2)
- IFNB1 (interferon beta 1)
- IL1B (interleukin 1 beta)
- IL17A (interleukin 17A)
- SARS1 (seryl-tRNA synthetase 1)
- ARHGEF5 (Rho guanine nucleotide exchange factor 5)
- TIMELESS (timeless circadian regulator)
- HAVCR1 (hepatitis A virus cellular receptor 1)
- SARS2 (seryl-tRNA synthetase 2, mitochondrial)
- HAVCR2 (hepatitis A virus cellular receptor 2)
- ABCF1 (ATP binding cassette subfamily F member 1)
- AGT (angiotensinogen)
- ALB (albumin)
- ANXA5 (annexin A5)
- APC (APC regulator of Wnt signaling pathway)
- ARR3 (arrestin 3)
- SERPING1 (serpin family G member 1)
- CASR (calcium sensing receptor)
- CD28 (CD28 molecule)
- CD38 (CD38 molecule)
- CXADR (CXADR cell adhesion molecule)
- DNASE2 (deoxyribonuclease 2, lysosomal)
- DPP4 (dipeptidyl peptidase 4)
- F2 (coagulation factor II, thrombin)
- F2R (coagulation factor II thrombin receptor)
- FHL3 (four and a half LIM domains 3)
- GOT2 (glutamic-oxaloacetic transaminase 2)
- GPT (glutamic--pyruvic transaminase)
- GSR (glutathione-disulfide reductase)
- IFNGR1 (interferon gamma receptor 1)
- IGFBP7 (insulin like growth factor binding protein 7)
- IL1RN (interleukin 1 receptor antagonist)
- IL6ST (interleukin 6 cytokine family signal transducer)
- IL7 (interleukin 7)
- IL18 (interleukin 18)
- IRF5 (interferon regulatory factor 5)
- ITGAM (integrin subunit alpha M)
- ITGB2 (integrin subunit beta 2)
- JAK2 (Janus kinase 2)
- LEP (leptin)
- LGALS1 (galectin 1)
- LGALS3 (galectin 3)
- LGALS9 (galectin 9)
- LTA (lymphotoxin alpha)
- MMP1 (matrix metallopeptidase 1)
- MPO (myeloperoxidase)
- MUC1 (mucin 1, cell surface associated)
- GNE (glucosamine (UDP-N-acetyl)-2-epimerase/N-acetylmannosamine kinase)
- OSM (oncostatin M)
- PRKAR1A (protein kinase cAMP-dependent type I regulatory subunit alpha)
- CLEC11A (C-type lectin domain containing 11A)
- CCL5 (C-C motif chemokine ligand 5)
- SLC5A5 (solute carrier family 5 member 5)
- SPG7 (SPG7 matrix AAA peptidase subunit, paraplegin)
- PRDX2 (peroxiredoxin 2)
- TLR2 (toll like receptor 2)
- TYROBP (transmembrane immune signaling adaptor TYROBP)
- DGKZ (diacylglycerol kinase zeta)
- MBTPS1 (membrane bound transcription factor peptidase, site 1)
- VNN2 (vanin 2)
- VNN1 (vanin 1)
- SOCS3 (suppressor of cytokine signaling 3)
- NR1I3 (nuclear receptor subfamily 1 group I member 3)
- LRPPRC (leucine rich pentatricopeptide repeat containing)
- TRIM13 (tripartite motif containing 13)
- SIGMAR1 (sigma receptor chaperone 1)
- KLF2 (KLF transcription factor 2)
- IFITM3 (interferon induced transmembrane protein 3)
- ARID5A (AT-rich interaction domain 5A)
- MLYCD (malonyl-CoA decarboxylase)
- SLC40A1 (solute carrier family 40 member 1)
- FOXP3 (forkhead box P3)
- TLR7 (toll like receptor 7)
- HDAC8 (histone deacetylase 8)
- GPR174 (G protein-coupled receptor 174)
- IL33 (interleukin 33)
- IL17F (interleukin 17F)
- NLRP3 (NLR family pyrin domain containing 3)
- SLC15A4 (solute carrier family 15 member 4)
- SOCS4 (suppressor of cytokine signaling 4)
- CD300LB (CD300 molecule like family member b)
- TRIM69 (tripartite motif containing 69)
- TICAM1 (TIR domain containing adaptor molecule 1)
- MIR302A (microRNA 302a)
- TRIM72 (tripartite motif containing 72)
- CXADRP1 (CXADR pseudogene 1)
- CCR2 (C-C motif chemokine receptor 2)
